Organism: Rattus norvegicus
Source: Gene Ontology annotations
Aspect: cellular component
Evidence codes: IEA electronic annotation; ISO sequence orthology

Genes annotated directly (3):
- Selp (selectin P): located in, ISO
- Snca (synuclein alpha): colocalizes with, IEA | located in, ISO
- Sparc (secreted protein acidic and cysteine rich): located in, ISO

GO term: platelet alpha granule membrane
The lipid bilayer surrounding the platelet alpha granule.
Identifier: GO:0031092
Synonyms: platelet alpha-granule membrane
Parent terms: is a secretory granule membrane; part of platelet alpha granule
